Drug targets in DrugBank (Homo sapiens), drug, status and target genes

Netupitant (approved): TACR1
Orvepitant (status not stated): TACR1
Phenylalanylamide (experimental): TACR1
R673 (status not stated): TACR1
RP-67580 (experimental): TACR1
Rolapitant (approved): TACR1
SR 140333 (status not stated): TACR1
Serlopitant (status not stated): TACR1
Substance P (status not stated): TACR1
Tradipitant (status not stated): TACR1
Vapreotide (experimental): TACR1, SSTR2, SSTR5
Vestipitant (status not stated): TACR1
Vofopitant (status not stated): TACR1
Ibodutant (status not stated): TACR2
Saredutant (status not stated): TACR2
Fezolinetant (approved): TACR3
Osanetant (status not stated): TACR3
Pavinetant (status not stated): TACR3
Talnetant (status not stated): TACR3
T611 (status not stated): TAPT1
Threonine (approved, nutraceutical): TARS2, TARS1
Alprostadil (approved): TBXA2R, PTGER2, PTGDR2, PTGER4, PTGER1, PTGER3
Fluprostenol (status not stated): TBXA2R, PTGFR, PTGER3
Ifetroban (status not stated): TBXA2R
Morniflumate (experimental): TBXA2R, LTB4R, PTGS2, PTGS1, ALOX5
Ramatroban (status not stated): TBXA2R, PTGDR2
Ridogrel (experimental): TBXA2R, TBXAS1
Seratrodast (experimental): TBXA2R
Terbogrel (status not stated): TBXA2R
Dazoxiben (experimental): TBXAS1
NM-702 (status not stated): TBXAS1
NV-52 (status not stated): TBXAS1
Ritlecitinib (approved): TEC, ITK, JAK3, BTK, TXK, BMX
Ampicillin (approved): TEK, SLC15A1, SLC15A2
N-{4-METHYL-3-[(3-PYRIMIDIN-4-YLPYRIDIN-2-YL)AMINO]PHENYL}-3-(TRIFLUOROMETHYL)BENZAMIDE (experimental): TEK
Pexmetinib (status not stated): TEK
Rebastinib (status not stated): TEK, ABL1
Berberine (approved): TERT, BIRC5
Epitalon (status not stated): TERT
Fluorouracil (approved): TERT, TYMS, DPYD
